microRNA set: NONHSAG045503
Species: Homo sapiens
Database: miEAA, NPInter mature

microRNAs (3):
hsa-miR-140-3p, hsa-miR-212-5p, hsa-miR-296-3p
